URM1 activating enzyme activity
Caenorhabditis elegans, Gene Ontology annotations

Catalysis of the activation of the small ubiquitin-related modifier URM1, through the formation of an ATP-dependent high-energy thiolester bond.

Identifier: GO:0042292
Parent terms: is a ubiquitin-like modifier activating enzyme activity
Aspect: molecular function
Evidence codes: IBA biological aspect of ancestor

Genes annotated directly (1):
- moc-3 (Molybdopterin-synthase sulfurtransferase): enables, IBA
